Organism: Homo sapiens
Source: Enrichr library PFOCR Pathways 2023
Set type: genes read from a pathway figure of a published paper
Resource: https://pfocr.wikipathways.org/

Genes (12):
- GLI2 (GLI family zinc finger 2)
- KIF7 (kinesin family member 7)
- TYR (tyrosinase)
- MMP2 (matrix metallopeptidase 2)
- TIMP1 (TIMP metallopeptidase inhibitor 1)
- MMP9 (matrix metallopeptidase 9)
- MYC (MYC proto-oncogene, bHLH transcription factor)
- MTOR (mechanistic target of rapamycin kinase)
- SMO (smoothened, frizzled class receptor)
- SUFU (SUFU negative regulator of hedgehog signaling)
- SHH (sonic hedgehog signaling molecule)
- GLI1 (GLI family zinc finger 1)

Gene list: PMC3546980 F7
Study: PMC3546980
